Choriocarcinoma
Homo sapiens, miEAA, HMDD precursor

microRNAs (22):
- hsa-mir-145
- hsa-mir-141
- hsa-mir-10b
- hsa-mir-183
- hsa-mir-143
- hsa-mir-25
- hsa-mir-203a
- hsa-mir-182
- hsa-mir-30d
- hsa-mir-34a
- hsa-mir-204
- hsa-mir-199b
- hsa-mir-21
- hsa-mir-155
- hsa-mir-205
- hsa-mir-200a
- hsa-mir-223
- hsa-mir-200b
- hsa-mir-31
- hsa-mir-192
- hsa-mir-221
- hsa-mir-106a
